Organism: Homo sapiens
Source: miEAA, NPInter precursor

microRNAs (1):
hsa-mir-30c-1

microRNA set: ZNF780B
